Gene list: hda-1
Species: Caenorhabditis elegans
Database: WormEnrichr library Gene Interaction Hubs BioGRID 2018
Set type: interaction partners of the named gene

Genes (9):
- let-23 (Receptor tyrosine-protein kinase let-23;receptor protein-tyrosine kinase)
- sma-6 (Serine/threonine-protein kinase receptor sma-6)
- unc-37 (Transcription factor unc-37)
- let-756 (Protein let-756)
- glp-1 (glp-1/Notch intracellular domain)
- cbp-1 (Protein cbp-1)
- bar-1 (Beta-catenin/armadillo-related protein 1)
- let-60 (Ras protein let-60)
- sem-5 (Sex muscle abnormal protein 5)
